Compound: ARS-1620
Species: Homo sapiens
Database: Probes & Drugs

Targets (6):
- VAT1 (vesicle amine transport 1): cellular pActivity 5.34
- CRYZ (crystallin zeta): cellular pActivity 5.07
- KRAS (KRas proto-oncogene, GTPase): inhibitor; covalent; biochemical pActivity 6.92; cellular pActivity 5.94
- HMOX2 (heme oxygenase 2): cellular pActivity 5.12
- RTN4 (reticulon 4): cellular pActivity 4.83
- EGFR (epidermal growth factor receptor): biochemical pActivity 6.92
